Organism: Homo sapiens
Source: Harmonizome dataset HuGE Navigator Gene-Phenotype Associations
Set type: phenotype
Association: gene-phenotype associations by automated GWAS curation
Measurement: genetic association by text-mining

Genes (120):
- CFP (complement factor properdin)
- MMP9 (matrix metallopeptidase 9)
- HLA-DRB5 (major histocompatibility complex, class II, DR beta 5)
- CD22 (CD22 molecule)
- IL10 (interleukin 10)
- NOS3 (nitric oxide synthase 3)
- TIMP3 (TIMP metallopeptidase inhibitor 3)
- TGFBR1 (transforming growth factor beta receptor 1)
- COL1A1 (collagen type I alpha 1 chain)
- PLAU (plasminogen activator, urokinase)
- PLA2G7 (phospholipase A2 group VII)
- PON1 (paraoxonase 1)
- PLAT (plasminogen activator, tissue type)
- CRP (C-reactive protein)
- C5 (complement C5)
- HLA-DRB1 (major histocompatibility complex, class II, DR beta 1)
- HLA-A (major histocompatibility complex, class I, A)
- CEBPG (CCAAT enhancer binding protein gamma)
- TGFB1 (transforming growth factor beta 1)
- LTBP3 (latent transforming growth factor beta binding protein 3)
- CNTN3 (contactin 3)
- FOLH1 (folate hydrolase 1)
- AHCY (adenosylhomocysteinase)
- PTGS2 (prostaglandin-endoperoxide synthase 2)
- CCR5 (C-C motif chemokine receptor 5)
- MMP10 (matrix metallopeptidase 10)
- MTRR (5-methyltetrahydrofolate-homocysteine methyltransferase reductase)
- VTN (vitronectin)
- APOE (apolipoprotein E)
- MTHFD1 (methylenetetrahydrofolate dehydrogenase, cyclohydrolase and formyltetrahydrofolate synthetase 1)
- IL6 (interleukin 6)
- LTBP1 (latent transforming growth factor beta binding protein 1)
- HIF1A (hypoxia inducible factor 1 subunit alpha)
- XYLT1 (xylosyltransferase 1)
- HAMP (hepcidin antimicrobial peptide)
- C9 (complement C9)
- NFKBID (NFKB inhibitor delta)
- COL3A1 (collagen type III alpha 1 chain)
- LPA (lipoprotein(a))
- TCN2 (transcobalamin 2)
- HSPG2 (heparan sulfate proteoglycan 2)
- CR1L (complement C3b/C4b receptor 1 like)
- MMP3 (matrix metallopeptidase 3)
- TNF (tumor necrosis factor)
- TYMS (thymidylate synthetase)
- LDLR (low density lipoprotein receptor)
- TGFB3 (transforming growth factor beta 3)
- SPP1 (secreted phosphoprotein 1)
- BHMT2 (betaine--homocysteine S-methyltransferase 2)
- CARD8 (caspase recruitment domain family member 8)
- SERPINE1 (serpin family E member 1)
- C8A (complement C8 alpha chain)
- KLK1 (kallikrein 1)
- HLA-DQA1 (major histocompatibility complex, class II, DQ alpha 1)
- VCAN (versican)
- IL1RN (interleukin 1 receptor antagonist)
- AGTR1 (angiotensin II receptor type 1)
- SRD5A1 (steroid 5 alpha-reductase 1)
- TGFBR2 (transforming growth factor beta receptor 2)
- C6 (complement C6)
- C7 (complement C7)
- ESR2 (estrogen receptor 2)
- IL6R (interleukin 6 receptor)
- PGR (progesterone receptor)
- FBN1 (fibrillin 1)
- LRP1 (LDL receptor related protein 1)
- SLC19A1 (solute carrier family 19 member 1)
- MTHFR (methylenetetrahydrofolate reductase)
- DAB2IP (DAB2 interacting protein)
- ALOX5AP (arachidonate 5-lipoxygenase activating protein)
- HCST (hematopoietic cell signal transducer)
- LRP5 (LDL receptor related protein 5)
- CD46 (CD46 molecule)
- HLA-B (major histocompatibility complex, class I, B)
- CBS (cystathionine beta-synthase)
- TYROBP (transmembrane immune signaling adaptor TYROBP)
- AGT (angiotensinogen)
- SHMT1 (serine hydroxymethyltransferase 1)
- MTR (5-methyltetrahydrofolate-homocysteine methyltransferase)
- BHMT (betaine--homocysteine S-methyltransferase)
- ELN (elastin)
- CR1 (complement C3b/C4b receptor 1 (Knops blood group))
- NLRP3 (NLR family pyrin domain containing 3)
- HLA-DQB1 (major histocompatibility complex, class II, DQ beta 1)
- GPI (glucose-6-phosphate isomerase)
- DNM3 (dynamin 3)
- NNMT (nicotinamide N-methyltransferase)
- SORT1 (sortilin 1)
- CFB (complement factor B)
- TIMP1 (TIMP metallopeptidase inhibitor 1)
- IL1A (interleukin 1 alpha)
- ACE (angiotensin I converting enzyme)
- LTBP4 (latent transforming growth factor beta binding protein 4)
- PEPD (peptidase D)
- CR2 (complement C3d receptor 2)
- HLA-DRB4 (major histocompatibility complex, class II, DR beta 4)
- ESR1 (estrogen receptor 1)
- FBLN5 (fibulin 5)
- PPARG (peroxisome proliferator activated receptor gamma)
- CCR2 (C-C motif chemokine receptor 2)
- CFI (complement factor I)
- C3 (complement C3)
- TIMP2 (TIMP metallopeptidase inhibitor 2)
- AR (androgen receptor)
- CEBPA (CCAAT enhancer binding protein alpha)
- HMOX1 (heme oxygenase 1)
- C8G (complement C8 gamma chain)
- ENOSF1 (enolase superfamily member 1)
- MMP2 (matrix metallopeptidase 2)
- PON2 (paraoxonase 2)
- CFD (complement factor D)
- NOD2 (nucleotide binding oligomerization domain containing 2)
- MMP13 (matrix metallopeptidase 13)
- IL1B (interleukin 1 beta)
- CFH (complement factor H)
- HLA-DRB3 (major histocompatibility complex, class II, DR beta 3)
- MMP12 (matrix metallopeptidase 12)
- HPN (hepsin)
- CYP19A1 (cytochrome P450 family 19 subfamily A member 1)
- MMP1 (matrix metallopeptidase 1)

Gene set: Aortic Aneurysm, Abdominal
